intermediate hypothalamus
Danio rerio, Alliance of Genome Resources curated wild-type expression

Brain structure that lies perpendicular to the longitudinal axis of the embryonic neural tube, is continuous with the rostral hypothalamic proliferation and whose most lateral extent is deflected dorsally within the inferior lobe.

Identifier: ZFA:0006000
Synonyms: Hi
Parent terms: is a anatomical entity; is a multi-tissue structure; part of hypothalamus
Aspect: zebrafish anatomy

Genes expressed here (19):
- dre-mir-153a (microRNA 153a): (Larval:Day 5, RNA in situ) PMID:17711588
- dre-mir-222 (microRNA 222): (Larval:Day 5, RNA in situ) PMID:17711588
- grm1a (glutamate metabotropic receptor 1a): (Larval:Day 5, RNA in situ) PMID:23047810
- grm2b (glutamate metabotropic receptor 2b): (Larval:Protruding-mouth, RNA in situ) PMID:23047810; (Larval:Day 5, RNA in situ) PMID:23047810
- grm3 (glutamate metabotropic receptor 3): (Larval:Protruding-mouth, RNA in situ) PMID:23047810; (Larval:Day 5, RNA in situ) PMID:23047810
- grm4 (glutamate metabotropic receptor 4): (Larval:Day 5, RNA in situ) PMID:23047810
- grm5a (glutamate metabotropic receptor 5a): (Larval:Protruding-mouth, RNA in situ) PMID:23047810; (Larval:Day 5, RNA in situ) PMID:23047810
- grm5b (glutamate metabotropic receptor 5b): (Larval:Protruding-mouth, RNA in situ) PMID:23047810; (Larval:Day 5, RNA in situ) PMID:23047810
- grm7p: (Larval:Day 5, RNA in situ) PMID:23047810
- her15.1 (hairy and enhancer of split-related 15, tandem duplicate 1): (Larval:Protruding-mouth, RNA in situ) PMID:21688347
- her4.2 (hairy-related 4, tandem duplicate 2): (Larval:Protruding-mouth, RNA in situ) PMID:21688347
- mir92b (microRNA 92b): (Larval:Day 5, RNA in situ) PMID:17711588
- nkx2-1 (NK2 homeobox 1): (Hatching:Long-pec, RNA in situ) PMID:25520628
- nkx2.4a (NK2 homeobox 4a): (Hatching:Long-pec, RNA in situ) PMID:25520628
- nkx2.4b (NK2 homeobox 4b): (Hatching:Long-pec, RNA in situ) PMID:25520628
- plxna1b (plexin A1b): (Hatching:Long-pec, RNA in situ) PMID:29107805
- plxna2 (plexin A2): (Hatching:Long-pec, RNA in situ) PMID:29107805
- prune2 (prune homolog 2 with BCH domain): (Hatching:Long-pec, RNA in situ) PMID:28300657
- sema6bb (sema domain, transmembrane domain (TM), and cytoplasmic domain, (semaphorin) 6Bb): (Hatching:Long-pec, RNA in situ) PMID:22330030
